Organism: Caenorhabditis elegans
Source: WormEnrichr library GO Biological Process AutoRIF
Set type: genes linked to the term through PubMed papers that mention both

Genes (34):
daf-16 fat-5 fat-4 pod-2 fasn-1 act-2 fath-1 pro-2 cytb-5.1 fat-7 mdt-28 fat-6 nhr-10 sgk-1 cytb-5.2 nhr-49 wht-6 daf-22 pha-4 hlh-30 skn-1 nhr-68 Y87G2A.2 sir-2.1 nhr-80
rsks-1 daf-2 tub-1 aak-2 akt-1 fat-1 mdt-15 idhg-1 daf-7

Set: fatty acid catabolic process (GO:0009062)
